Hemangioma of skin
Homo sapiens, DisGeNET, all sources

UMLS: C0687140
Class: Neoplastic Process

Score below 0.1, mostly text-mined (8):
FGF2, BCL2, GLI2, FOXA2, SHH, VEGFA, TPSD1, MIR424
